Erythrocytes
Homo sapiens, xCell

Signature 1 from BLUEPRINT (12):
- AHSP (alpha hemoglobin stabilizing protein)
- ALAS2 (5'-aminolevulinate synthase 2)
- CA1 (carbonic anhydrase 1)
- EPB42 (erythrocyte membrane protein band 4.2)
- EPX (eosinophil peroxidase)
- GYPE (glycophorin E (MNS blood group))
- HBD (hemoglobin subunit delta)
- HMBS (hydroxymethylbilane synthase)
- KLF1 (KLF transcription factor 1)
- MYL4 (myosin light chain 4)
- RHAG (Rh associated glycoprotein)
- XPO7 (exportin 7)

Signature 2 from BLUEPRINT (12):
RHAG, HBD, KLF1, CA1, MYL4, ALAS2, HMBS, EPB42, AHSP, GYPE, XPO7, EPX

Signature 3 from BLUEPRINT (12):
- AHSP (alpha hemoglobin stabilizing protein)
- ALAS2 (5'-aminolevulinate synthase 2)
- CA1 (carbonic anhydrase 1)
- EPB42 (erythrocyte membrane protein band 4.2)
- EPX (eosinophil peroxidase)
- GYPE (glycophorin E (MNS blood group))
- HBD (hemoglobin subunit delta)
- HMBS (hydroxymethylbilane synthase)
- KLF1 (KLF transcription factor 1)
- MYL4 (myosin light chain 4)
- RHAG (Rh associated glycoprotein)
- XPO7 (exportin 7)

Signature 1 from FANTOM (9):
GYPA, KRT1, ALAS2, AHSP, GYPE, MYL4, EPB42, CA1, SLC4A1

Signature 2 from FANTOM (17):
- MYL4 (myosin light chain 4)
- GYPA (glycophorin A (MNS blood group))
- ALAS2 (5'-aminolevulinate synthase 2)
- PKLR (pyruvate kinase L/R)
- GYPB (glycophorin B (MNS blood group))
- EPB42 (erythrocyte membrane protein band 4.2)
- SLC4A1 (solute carrier family 4 member 1 (Diego blood group))
- RHCE (Rh blood group CcEe antigens)
- TSPO2 (translocator protein 2)
- HBB (hemoglobin subunit beta)
- RHAG (Rh associated glycoprotein)
- HBD (hemoglobin subunit delta)
- RHD (Rh blood group D antigen)
- GYPE (glycophorin E (MNS blood group))
- KLF1 (KLF transcription factor 1)
- PRG2 (proteoglycan 2, pro eosinophil major basic protein)
- AHSP (alpha hemoglobin stabilizing protein)

Signature 3 from FANTOM (15):
AHSP, ALAS2, ART4, EPB42, GYPA, GYPB, GYPE, HBB, HBD, HMBS, KLF1, MYL4, PKLR, RHAG, RHD

Signature 1 from HPCA (8):
- AHSP (alpha hemoglobin stabilizing protein)
- AURKA (aurora kinase A)
- CENPA (centromere protein A)
- GATA1 (GATA binding protein 1)
- GLRX5 (glutaredoxin 5)
- KLF1 (KLF transcription factor 1)
- RHAG (Rh associated glycoprotein)
- SPTA1 (spectrin alpha, erythrocytic 1)

Signature 2 from HPCA (12):
XPO7 KLF1 HBD HMBS EPX ALAS2 MYL4 CA1 EPB42 RHAG GYPE AHSP

Signature 3 from HPCA (12):
- KLF1 (KLF transcription factor 1)
- RHAG (Rh associated glycoprotein)
- ALAS2 (5'-aminolevulinate synthase 2)
- CA1 (carbonic anhydrase 1)
- MYL4 (myosin light chain 4)
- EPB42 (erythrocyte membrane protein band 4.2)
- HBD (hemoglobin subunit delta)
- HMBS (hydroxymethylbilane synthase)
- XPO7 (exportin 7)
- GYPE (glycophorin E (MNS blood group))
- EPX (eosinophil peroxidase)
- AHSP (alpha hemoglobin stabilizing protein)

Signature 1 from NOVERSHTERN (75):
AHSP, ALAS2, APLNR, ATP1B2, AURKA, BRCA1, BUB1B, CCNB2, CDC20, CDCA3, CDKN3, CENPF, CENPN, CENPO, CHEK1, DES, DLGAP5, DTL, EPB42, EPCAM, FANCI, FEN1, FIRRM, FKBPL, GINS1,
GINS3, GLRX5, GMNN, GYPA, GYPB, GYPE, H4C3, HBB, HJURP, HMBS, HMGB2, HTRA2, KEL, KIF15, KIF22, KIF2C, KIF4A, KLF1, MCM10, MCM4, MELK, MINPP1, MYL4, NEK2, NUSAP1,
OAT, OIP5, PAXIP1, PCNA, PKLR, POLE2, PRG2, PRMT3, RAD54L, RCL1, RHD, RRM1, RRM2, SLC2A4, SLC4A1, SPC25, ST7, STIL, TOP2A, TRIM10, TROAP, TSPO2, TUBG1, UBAC1, ZWINT

Signature 2 from NOVERSHTERN (40):
BRCA1, TROAP, GYPE, FKBPL, FANCI, MCM10, TOP2A, CDCA3, MYL4, CENPF, KLF1, CCNB2, GYPA, GYPB, HMGB2, RRM1, GMNN, PCNA, DES, PRMT3, FEN1, KIF22, RHD, HBB, TUBG1,
MINPP1, MELK, EPB42, HMBS, GINS1, NEK2, DTL, ALAS2, AHSP, DLGAP5, NUSAP1, PKLR, UBAC1, CENPN, POLE2

Signature 3 from NOVERSHTERN (99):
- AHSP (alpha hemoglobin stabilizing protein)
- ALAS2 (5'-aminolevulinate synthase 2)
- AMHR2 (anti-Mullerian hormone receptor type 2)
- ART4 (ADP-ribosyltransferase 4 (inactive) (Dombrock blood group))
- ATP1B2 (ATPase Na+/K+ transporting subunit beta 2)
- BIRC5 (baculoviral IAP repeat containing 5)
- BRCA1 (BRCA1 DNA repair associated)
- BUB1 (BUB1 mitotic checkpoint serine/threonine kinase)
- CA1 (carbonic anhydrase 1)
- CAST (calpastatin)
- CCNA2 (cyclin A2)
- CCNB1 (cyclin B1)
- CCNB2 (cyclin B2)
- CDC20 (cell division cycle 20)
- CDCA3 (cell division cycle associated 3)
- CDCA8 (cell division cycle associated 8)
- CDK1 (cyclin dependent kinase 1)
- CDKN3 (cyclin dependent kinase inhibitor 3)
- CENPE (centromere protein E)
- CENPF (centromere protein F)
- CENPN (centromere protein N)
- CHAF1B (chromatin assembly factor 1 subunit B)
- CSE1L (chromosome segregation 1 like)
- DBF4 (DBF4-CDC7 kinase regulatory subunit)
- DCLRE1A (DNA cross-link repair 1A)
- DES (desmin)
- DLGAP5 (DLG associated protein 5)
- DPM2 (dolichyl-phosphate mannosyltransferase subunit 2, regulatory)
- DTL (denticleless E3 ubiquitin protein ligase adapter)
- EIF2S2 (eukaryotic translation initiation factor 2 subunit beta)
- EPB42 (erythrocyte membrane protein band 4.2)
- EPCAM (epithelial cell adhesion molecule)
- EPRS1 (glutamyl-prolyl-tRNA synthetase 1)
- FANCI (FA complementation group I)
- FEN1 (flap structure-specific endonuclease 1)
- FKBPL (FKBP prolyl isomerase like)
- GATA1 (GATA binding protein 1)
- GFI1B (growth factor independent 1B transcriptional repressor)
- GINS1 (GINS complex subunit 1)
- GMNN (geminin DNA replication inhibitor)
- GYPA (glycophorin A (MNS blood group))
- GYPB (glycophorin B (MNS blood group))
- GYPE (glycophorin E (MNS blood group))
- H4C3 (H4 clustered histone 3)
- HBB (hemoglobin subunit beta)
- HBD (hemoglobin subunit delta)
- HJURP (Holliday junction recognition protein)
- HMBS (hydroxymethylbilane synthase)
- HMGB2 (high mobility group box 2)
- HPS1 (HPS1 biogenesis of lysosomal organelles complex 3 subunit 1)
- KEL (Kell metallo-endopeptidase (Kell blood group))
- KIF22 (kinesin family member 22)
- KIF2C (kinesin family member 2C)
- KLF1 (KLF transcription factor 1)
- MCM10 (minichromosome maintenance 10 replication initiation factor)
- MELK (maternal embryonic leucine zipper kinase)
- METAP2 (methionyl aminopeptidase 2)
- MINPP1 (multiple inositol-polyphosphate phosphatase 1)
- MYL4 (myosin light chain 4)
- NCAPG2 (non-SMC condensin II complex subunit G2)
- NEK2 (NIMA related kinase 2)
- NUP37 (nucleoporin 37)
- NUSAP1 (nucleolar and spindle associated protein 1)
- PBK (PDZ binding kinase)
- PCNA (proliferating cell nuclear antigen)
- PKLR (pyruvate kinase L/R)
- PNMT (phenylethanolamine N-methyltransferase)
- POLE2 (DNA polymerase epsilon 2, accessory subunit)
- PRG2 (proteoglycan 2, pro eosinophil major basic protein)
- PRMT3 (protein arginine methyltransferase 3)
- PTTG1 (PTTG1 regulator of sister chromatid separation, securin)
- RACGAP1 (Rac GTPase activating protein 1)
- RAD51 (RAD51 recombinase)
- RBX1 (ring-box 1)
- RCL1 (RNA terminal phosphate cyclase like 1)
- RFC4 (replication factor C subunit 4)
- RGS6 (regulator of G protein signaling 6)
- RHAG (Rh associated glycoprotein)
- RHD (Rh blood group D antigen)
- RPA3 (replication protein A3)
- RRM1 (ribonucleotide reductase catalytic subunit M1)
- RRM2 (ribonucleotide reductase regulatory subunit M2)
- SLC16A1 (solute carrier family 16 member 1)
- SLC2A4 (solute carrier family 2 member 4)
- SMC2 (structural maintenance of chromosomes 2)
- SMC4 (structural maintenance of chromosomes 4)
- SPC25 (SPC25 component of NDC80 kinetochore complex)
- SPTA1 (spectrin alpha, erythrocytic 1)
- ST7 (suppression of tumorigenicity 7)
- STIL (STIL centriolar assembly protein)
- TAL1 (TAL bHLH transcription factor 1, erythroid differentiation factor)
- TARS1 (threonyl-tRNA synthetase 1)
- TOP2A (DNA topoisomerase II alpha)
- TROAP (trophinin associated protein)
- TUBG1 (tubulin gamma 1)
- UBAC1 (UBA domain containing 1)
- UMPS (uridine monophosphate synthetase)
- WBP4 (WW domain binding protein 4)
- ZWINT (ZW10 interacting kinetochore protein)
